mitotic DNA integrity checkpoint
Homo sapiens, miEAA, miRPathDB GO Biological process mature

microRNAs (58):
- hsa-let-7a-3p
- hsa-let-7b-3p
- hsa-let-7f-1-3p
- hsa-miR-106a-5p
- hsa-miR-106b-5p
- hsa-miR-125a-5p
- hsa-miR-125b-5p
- hsa-miR-130b-3p
- hsa-miR-148a-3p
- hsa-miR-152-3p
- hsa-miR-15a-5p
- hsa-miR-16-1-3p
- hsa-miR-17-5p
- hsa-miR-185-5p
- hsa-miR-18a-5p
- hsa-miR-193b-3p
- hsa-miR-202-3p
- hsa-miR-203a-5p
- hsa-miR-20a-5p
- hsa-miR-20b-5p
- hsa-miR-223-3p
- hsa-miR-23b-3p
- hsa-miR-25-3p
- hsa-miR-27a-3p
- hsa-miR-29a-3p
- hsa-miR-300
- hsa-miR-30a-5p
- hsa-miR-328-5p
- hsa-miR-34a-5p
- hsa-miR-34c-5p
- hsa-miR-3617-5p
- hsa-miR-363-3p
- hsa-miR-3659
- hsa-miR-367-3p
- hsa-miR-376c-3p
- hsa-miR-410-3p
- hsa-miR-4428
- hsa-miR-4447
- hsa-miR-4472
- hsa-miR-449a
- hsa-miR-4666a-3p
- hsa-miR-492
- hsa-miR-5003-5p
- hsa-miR-561-3p
- hsa-miR-572
- hsa-miR-574-3p
- hsa-miR-641
- hsa-miR-663a
- hsa-miR-6740-5p
- hsa-miR-6885-5p
- hsa-miR-708-5p
- hsa-miR-9-5p
- hsa-miR-92a-3p
- hsa-miR-92b-3p
- hsa-miR-935
- hsa-miR-95-3p
- hsa-miR-96-5p
- hsa-miR-98-3p
